Imerslund-Gräsbeck syndrome
Homo sapiens, Orphanet rare diseases and associated genes

Imerslund-Grasbeck syndrome (IGS) or selective vitamin B12 (cobalamin) malabsorption with proteinuria is a rare autosomal recessive disorder characterized by vitamin B12 deficiency commonly resulting in megaloblastic anemia, which is responsive to parenteral vitamin B12 therapy and appears in childhood.

Identifier: ORPHA:35858
Parent terms: is a Disorder of cobalamin metabolism and transport; is a Intestinal disease due to vitamin absorption anomaly; is a Nephropathy secondary to a storage or other metabolic disease; is a Constitutional megaloblastic anemia due to vitamin B12 metabolism disorder

Associated genes (2):
- AMN (amnion associated transmembrane protein): disease-causing germline mutation(s), PMID:21750092 PMID:26040326
- CUBN (cubilin): disease-causing germline mutation(s), PMID:10080186
